# mRNA transcription by RNA polymerase II

Organism: Xenopus laevis
Source: Gene Ontology annotations
Aspect: biological process
Evidence codes: IDA direct assay

The cellular synthesis of messenger RNA (mRNA) from a DNA template by RNA polymerase II, originating at an RNA polymerase II promoter.

Genes annotated directly (1):
- znf143.S (zinc finger protein 143 S homeolog): acts upstream of or within, IDA PMID:9566884

Identifier: GO:0042789
Synonyms: mRNA transcription from Pol II promoter; mRNA transcription from RNA polymerase II promoter
Parent terms: is a transcription by RNA polymerase II; is a mRNA transcription
